# familial hyperaldosteronism III

Organism: Caenorhabditis elegans
Source: Alliance of Genome Resources disease annotations
Evidence codes: IEA electronic annotation

A familial hyperaldosteronism characterized by hypertension secondary to massive adrenal mineralocorticoid production that has material basis in heterozygous mutation in the KCNJ5 gene on chromosome 11q24.

Associated genes (3):
- irk-1 (Inward rectifier potassium channel irk-1): implicated via orthology, IEA based on KCNJ5 (Hsa)
- irk-2 (Inward rectifier potassium channel irk-1): implicated via orthology, IEA based on KCNJ5 (Hsa)
- irk-3 (IRK_C domain-containing protein;Inward rectifier potassium channel C-terminal domain-containing protein): implicated via orthology, IEA based on KCNJ5 (Hsa)

Identifier: DOID:0061248
Synonyms: familial hyperaldosteronism type 3; Familial Hyperaldosteronism, Type III; FH3; FH III; HALD3
Parent terms: is a autosomal dominant disease; is a familial hyperaldosteronism
